Organism: Rattus norvegicus
Source: Gene Ontology annotations
Aspect: biological process
Evidence codes: IEA electronic annotation; ISO sequence orthology

Genes annotated directly (2):
- Trmt1 (tRNA methyltransferase 1): involved in, IEA; ISO
- Trmt1l (tRNA methyltransferase 1-like): involved in, ISO

GO term: tRNA N2-guanine methylation
The process whereby a guanine in a tRNA is methylated at the N2 position of guanine.
Identifier: GO:0002940
Parent terms: is a tRNA methylation
